GO term: GPI anchor biosynthetic process
Species: Macaca mulatta
Database: Gene Ontology annotations
Description: The chemical reactions and pathways resulting in the formation of a glycosylphosphatidylinositol (GPI) anchor that attaches some membrane proteins to the lipid bilayer of the cell membrane. The phosphatidylinositol group is linked via the C-6 hydroxyl residue of inositol to a carbohydrate chain which is itself linked to the protein via an ethanolamine phosphate group, its amino group forming an amide linkage with the C-terminal carboxyl of the protein. Some GPI anchors have variants on this canonical linkage.
Identifier: GO:0006506
Synonyms: glycosylphosphatidylinositol biosynthesis; glycosylphosphatidylinositol biosynthetic process; GPI anchor anabolism; GPI anchor biosynthesis; GPI anchor formation; GPI anchor synthesis
Parent terms: is a GPI anchor metabolic process; is a glycolipid biosynthetic process; is a glycerophospholipid biosynthetic process; part of GPI anchored protein biosynthesis
Aspect: biological process
Evidence codes: IBA biological aspect of ancestor; IEA electronic annotation

Genes annotated directly (2):
- ARV1 (ARV1 homolog, fatty acid homeostasis modulator): involved in, IBA
- CWH43 (cell wall biogenesis 43 C-terminal homolog): involved in, IBA

Genes annotated directly: involved in, IEA (9):
PIGS, PIGX, PGAP3, PIGU, MPPE1, DPM1, PIGK, PIGL, PIGF

Genes annotated directly: involved in, IEA; IBA (7):
PGAP2, PIGQ, PIGN, PIGG, PIGH, PIGZ, PIGO

Genes annotated directly: involved in, IBA; IEA (8):
PGAP4, PIGA, PIGB, PIGC, PIGM, PIGP, PIGV, PIGW
